Organism: Nakaseomyces glabratus CBS 138
Source: Gene Ontology annotations
Aspect: molecular function
Evidence codes: IEA electronic annotation

Genes annotated directly (1):
- CAGL0H04411g: enables, IEA

Further genes annotated to more specific terms (2):
CAGL0H06149g POP2

GO term: 3'-5'-RNA exonuclease activity
Catalysis of the sequential cleavage of mononucleotides from a free 3' terminus of an RNA molecule.
Identifier: GO:0000175
Synonyms: 3'-5' exoribonuclease activity; 3'-5'-exoribonuclease activity
Parent terms: is a 3'-5' exonuclease activity; is a RNA exonuclease activity, producing 5'-phosphomonoesters
Child terms with annotated genes: poly(A)-specific ribonuclease activity (2)
